# dipeptide import across plasma membrane

Organism: Candida tropicalis MYA-3404
Source: Gene Ontology annotations
Aspect: biological process
Evidence codes: IEA electronic annotation

The directed movement of a dipeptide from outside of a cell, across the plasma membrane and into the cytosol.

Genes annotated directly (1):
- CTRG_01908 (uncharacterized protein): acts upstream of or within, IEA

Identifier: GO:0140206
Parent terms: is a dipeptide transmembrane transport; is a oligopeptide import across plasma membrane
